organelle localization
Mus musculus, miEAA, miRPathDB GO Biological process mature

microRNAs (3):
mmu-miR-206-3p mmu-miR-222-3p mmu-miR-3964
